Relations of Homo sapiens TRAV21 in curated interaction databases, through Pathway Commons

TRAV21 interacts with HLA-A (BIND) [PMID 10878370].